SNORA32 (Homo sapiens): relations recorded in curated interaction databases

SNORA32 interacts with RNA5S17 (IntAct) [PMID 27184079]; TNIP2 (BioGRID) [PMID 27609421].